Organism: Homo sapiens
Source: Enrichr library Enrichr Users Contributed Lists 2020
Set type: gene lists contributed by users
Resource: https://maayanlab.cloud/Enrichr

Genes (1700):
AK3, PPP1CA, EPHX2, EEF2, CST3, LDHA, HIGD2B, ANP32E, YWHAB, TMED2, WDR1, GAPDH, VDAC2, NDUFB8, NDUFS7, TMEM234, TMEM176B, SEPHS2, EIF3E, PIH1D1, VDAC1, RPS9, NAGK, YWHAQ, CBR1,
PRELID1, DYNLL1, COX5A, CFDP1, IRF2, EIF3F, SEC11C, HNRNPA1L3, HMGN1, ACTR3, PNRC1, CEACAM6, NDUFS3, HSBP1, ESRRA, SDF4, PRAP1, LSM3, TYROBP, CEBPB, PRR13, CDC26, POLE4, CCT8, PSG3,
FMC1, MRPL34, TKT, RPL18, CGREF1, MRPS18C, PPIB, PTTG1, IFITM3, TMEM50A, DNAJC8, CDKN2B, TUBA1B, VPREB3, PAPSS2, TMEM208, PSMD8, KLK1, PITPNA, ARPC4, RPL7A, SSRP1, PIGR, AFDN, CHGB,
CCNI, EIF3H, REG3G, HERPUD1, PKIG, TMEM243, EEF1B2, OST4, C1QBP, CYB5R3, RPS13, SLC51B, TPD52, UXT, COX5B, IGKV3D-7, BZW1, FAM234A, DHRS4L1, CUTA, PERP, PRPF38B, CNIH1, EIF3M, HDAC1,
LSM4, SLPI, OAZ1, HADHB, RPP21, PEPD, NLRP6, ECI1, MAPK13, STUB1, SPCS2, CHPT1, CHMP5, DGAT1, SNHG20, MRPS21, POP5, TMEM183BP, PSMC1, TSLIG1, CSRP2, CD63, CCT3, MARK2, PTPN18,
NTAN1, RNPS1, PAIP2, TRGV5, PIGX, SNRPD2, CYCS, BECN1, CDC123, DNAJC7, SRP14, PFN1, NOL7, SRRM2, DCTN3, STARD10, DCTN2, GLRX2, TOB1, RPS4X, SFR1, AMDHD2, GSTM1, DGCR6L, GPA33,
APOA1, IFITM2, HSP90AA4P, ARL1, TRBC2, GTF2H5, BTF3, FAU, IVNS1ABP, EIF6, TMBIM6, TMA7, RPL26, MRPL32, GSS, MRPL18, RHOC, ANXA13, SLC25A20, FKBP1C, GLO1, ADIPOR1, TIMM10B, DNAJC19, AFP,
PFDN6, RPN1, SNRPE, LASP1, GHRL, RABAC1, LEAP2, ARPC5, HNRNPD, IGLC3, RPS10, PTP4A2, BCAS2, M6PR, KRT18, PSMB6, SNRPD3, CALR, IER2, CALM1, SSNA1, VPS29, TM4SF20, LYPD8, PNKD,
PSG1, SURF4, NOP58, VPS25, IGKC, SMIM11, WBP2, CYC1, TMEM14C, LCK, ARL4A, PET100, ACSL5, SDHB, EIF3K, GABARAP, NMI, SUMO1, NACA, PSMB10, SERF2, BSG, U2SURP, COMMD3, PMPCB,
PSMC3, RPL21, SPINT2, MAPK3, SNRPD1, LSM8, SSR4, NOP56, AAMP, ECI2, EIF5, ACOT7, RSRP1, ACAT1, HNRNPL, CACYBP, RPS26P11, UBA52, MRPS24, RBX1, SEC62, S100G, GSTM5, SNRNP70, EIF4A2,
RRBP1, PSMA1, GCC2, TOMM20, SNRPB, TPT1P8, RPS7, TOMM5, MYL7, FUOM, SSBP1, EIF3C, TSFM, FCF1, STOML2, GZMA, NT5C, TM9SF2, PLSCR1, APOC2, SELENOM, ANXA2P2, SWI5, GIMAP1, SDHC,
TMEM120A, FABP2, POLR2K, MRPS6, NXF1, RBM3, DPM3, MZB1, STK16, PTPN6, TARDBP, RPS27A, RAN, RNF187, LAMP1, FABP5P3, TPM1, MRPL20, UFM1, ATP6V1F, EMC4, ALPI, PPA2, SDCBP, TAF6L,
TSTD1, RTCB, CKS2, CAPZB, CD81, CAT, RPL28, SEC61B, GOLGB1, COX7A2P2, DPH3, ESD, DYNLRB1, YIPF3, PRMT1, RPL24, NDFIP1, TCP1, ARPC2, VCP, UBE3A, RPL10A, CTBP1, GPX1, PSAP,
ATXN7L3B, CAPZA1, RPS15A, HNRNPA1L2, SRP19, SUMO3, ZRANB2, RBM17, KLRD1, STMN1, GGNBP2, GGTLC2, SLC25A5, NIPSNAP3B, UQCRFS1, GGT3P, ACAA2, TONSL, POLR2E, ARL6IP4, ACY1, UQCRB, MLF2, ID1, PCBD1,
IRF1, CCL5, QDPR, DCTPP1, RPS23, NUCB1, IGKV3D-20, CALM3, SMDT1, LAMTOR2, JAML, SDHA, UQCR11, TRMT112, SARAF, NAA35, CCL4L2, KLF5, HNRNPA1, PPA1, CHCHD10, ID2, LGALS3, RPS24, ACADL,
CNPY2, TSPO, GNAI2, PPDPF, DPM1, CMPK1, BHLHE41, CSNK1A1, UCHL5, RANBP1, HSPA1A, UBE2S, PSMA3, CLINT1, MPDU1, JUNB, SNRPGP15, PCYT2, YBX3, MRPS15, PGP, ITM2B, SELENOF, CANX, OTC,
FUCA1, REEP6, DRAP1, NDUFV1, FABP1, SPINK1, NDUFS2, GGTLC1, NDUFB4, CHCHD7, RBCK1, NDUFA12, ZFYVE21, TRAPPC1, IGLC7, TCEAL9, ATP6V1G1, CENPV, GGT1, EIF3CL, HEXA, YIF1A, THOC7, CDHR5, STAP2,
IER3IP1, COX6B1, NHP2, COX6C, CHMP1A, SNU13, SMIM22, CTH, RPL14, TPI1, ATP6AP2, ACOT13, HNF4A, CRYL1, PSMA6, MRPS26, FXYD3, UBE2C, GNB2, POLR2C, ACE2, RPL13, TOMM22, GALE, COPE,
SPAG7, EAPP, NDUFA2, COQ7, HCFC1R1, MKRN4P, LUC7L3, UQCRHL, HSP90AA1, PSMB3, SFXN1, TAX1BP3, NDUFAF8, CDA, MYH14, TRAPPC6B, NDUFB3, MPC1, NAPRT, RPL15, DUT, MRPL53, CLDN3, ACTR2, CHCHD2P9,
DDTL, RPS6KA1, PSMC4, NDUFB9, SLBP, SULT2B1, COPS9, MTCH2, BAX, HMGCL, SMIM24, SF3B2, ITLN2, GSTP1, PRDX2, RPS8, PSMD2, CSDE1, RPS18, OSTC, TMEM45B, PEX19, CASP6, AIMP1, MRPL43,
PAFAH1B3, SRRM1, SELENOP, FABP5, OGDH, HACL2, CPS1, SERBP1, CLDN15, KPNA2, GLRX5, PRDX3, CASP1, NPTN, TXNDC5, LAGE3, AP1AR, DEGS2, CYB5R4, RPL27, YWHAH, MCFD2, MRPL27, RPS6, CD47,
DGCR6, TRA2B, TXNIP, LSP1, CKB, IMMT, UBE2NL, SARNP, SNX6, PPIG, SST, NUDC, SON, COMMD6, SLC25A1, CDHR2, SFN, DEK, RALGPS2, ARPC1B, TRAPPC6A, SAR1B, SMIM14, NCOR1, KMT2E,
NDUFV3, UCHL3, MRFAP1L1, SRSF11, MIF, SMPDL3A, GTF3C6, KDELR2, GADD45A, MVB12A, COX7A2, SLC3A2, RPS27L, ARPP19, RPL34, LARP1B, CD3E, CD52, ALDH2, CHMP3, ERGIC2, GSTO1, LTA4H, PPP1R11, TIMM8B,
SPCS1, GIPC2, AOC1, TRB, TMEM183A, LSR, S100A6, SERP1, UNC50, FKBP2, ALAD, RPL29, SRSF7, RGS1, ZG16, UBE2L3, MRPL4, STARD3NL, SLC5A1, TSPAN8, NDUFA13, HDGF, TNRC6A, IL10RB, UQCC2,
NME7, LIMA1, RAC1, SRSF3, B4GALNT1, MSRA, AGPAT2, IFI35, SNX5, ELOVL1, GNG5B, LAPTM4A, ANPEP, KCNE3, JCHAIN, HDHD3, COX7C, PCNA, CSNK2B, RPL36AL, NFKBIA, FKBP4, CCNL1, RPS19, SYF2,
VAMP3, SELENOH, METTL26, AP2S1, CKS1B, RPL17, RNASEK, RPS16, RPLP1, PGAM1, ZC3H15, JTB, CWC15, RPLP0, GGACT, PPP4C, TUBB4B, ERP29, NSRP1, RNF181, ZCCHC7, GNG12, ID3, BAIAP2L2, CDKN2A,
NAP1L1, HPGD, ADRM1, CHCHD2, NDUFB6, NUDT21, COX14, FTH1, IFI30, PNP, TPRKB, ABHD17C, ARF6, NDUFA7, PDHB, GNA11, F11R, IL18, EIF5A, IGKV3D-15, ARPC5L, ABRACL, POLR2F, PPP1R14B, HMGB1,
NDUFS5, DDX5, ENO1, PSG4, TECR, SULT1B1, OAT, MKKS, SLC27A4, RPL27A, RAB25, UPP1, COMT, POLR2J3, SELPLG, NDUFA1, ACOX1, SPTSSA, RPS27, SRA1, GPT, NDUFS1, PCBP1, UFC1, PSMB9,
CBX3, SLC25A39, S100A13, ME2, CDK4, MGST3, CCT2, SEC11A, MGST2, NAA20, REG3A, NMT1, GMDS, FKBP8, GMFG, COPS6, PGAM4, RPL9, PSMB2, RPS21, CCT7, ATP6V1D, AMN, RFC2, AHSA1,
HSPA5, ZFAS1, SNRPG, AADAC, POLR2G, ATOX1, DAD1, TMBIM4, NDUFA9, KRT8, ERLN, TKFC, SDHAF4, SNHG9, REG4, PABPC3, NME2P1, DPY30, CDK11A, AAMDC, GZMH, BEX3, SEM1, NME2, EPCAM,
NIPSNAP3A, IDH1, HAGH, UBB, EXOSC8, HSD17B10, RPS29, HNRNPF, ECHS1, ARF5, RAP1A, IMMP1L, CTSS, ELOC, FYRD1, SF3B6, ARL6IP1, NDFIP2, BOLA3, XCL2, PSMD4, SLC39A7, MRPS17, FMC1-LUC7L2, RAB11A,
SSB, SQSTM1, PRR15L, TRAPPC4, GIMAP4, PTGES3, IGHG4, RPS11, CMAS, IGKV3-11, MRPL30, KHK, NDUFS4, PPIA, ESPN, SUMO2, ARCN1, NME1-NME2, UBE2I, ANAPC13, PSME2, PTMA, UBE2N, RPL39, CDC42,
ALDOA, MRPS28, PGK1, CEBPZOS, POLR1D, LGALS9, MRPL13, PSG8, STK25, DPH3P1, PRDX1, HNF4G, VAMP8, PSMC5, DSTN, DEFA5, TMEM126A, SRP9, RAP1B, MRPS16, COX7A2L, LYPLA1, GDI2, MGAM, SMAP1,
RPSA2, PSG7, SOD1, LY6E, TMED10, UQCRH, UBALD2, GLRX, RNF186, APEH, MAOA, GUK1, CIDEB, PPP1R1B, EPS8L3, LGALS2, FOS, IFRD1, CLK1, AGR2, MRPS12, UBE2B, GEMIN7, UQCRC1, BCAP31,
TIMM23, RPS14, METAP2, ALPP, SH3GLB1, COX17, RPPH1, TIMM17B, ORMDL2, CTNNA1, BTG1, ERGIC3, ALDH9A1, DHRS4L2, EIF2S2, GNGT2, PDIA6, TIMM23B, CETN3, SUCLA2, BANF1, UQCRFS1P1, MRPL24, VDAC3, SLC35H1,
U2AF1, RPL23A, NTS, NAA38, HCST, MRPL15, LAMTOR4, NDUFA11, TMEM54, CDK2AP2, HNRNPU, RRP1, APOC3, NDUFB7, CAPNS1, NDUFC2-KCTD14, RPS15, TMEM98, RPS17, KRTCAP3, COX6A1, FMO5, MGST1, DHRS1, IGHG3,
COMMD4, CYSTM1, NDUFB2, CLDN23, APLP2, PGRMC1, CORO1B, RPS28, FRG1, CMC2, PSMA4, SPINT1, SFPQ, ABHD17A, PDCD10, GSTM3, PLPP2, PDIA3, LAD1, RNH1, YPEL3, COX19, SAE1, CTNNB1, TM4SF5,
PSMD11, RPS25, FCGBP, C1QTNF12, CTSB, CEACAM1, CRELD2, RPL30, COTL1, HINT2, SLIRP, SELENOS, VAPA, MRFAP1, AURKAIP1, TXN2, NOXO1, MRPL41, PLS1, LGALS3BP, SEC22B, COMMD1, KIF5B, APOA4, CS,
NFU1, EIF4G2, TPR, PRKAR1A, ABCD3, RPL23, DAZAP2, NDUFC1, CHP2, ABHD11, CCDC12, VIL1, RPA3, PSMB8, PPP1CB, EEF1A1, CLCA1, ULK4, NAALADL1, OCIAD1, MALAT1, CRIPT, COMMD8, CD82, CNDP2,
FAM162A, SFT2D1, COX8A, NAPA, USH1C, MAPKAPK5, NDUFA6, PSENEN, MUC2, HNRNPAB, SPINK4, MAP1LC3B2, TMSB4X, RPL36, UBE2A, CCT6A, RPL4, CCK, SSU72, PSMB1, PSMB4, EXOSC7, FAHD1, RNF128, ARHGDIB,
SLC25A45, PSMA7, MAT2A, TMEM160, IFI27L2, CLTA, PKP3, PYY3, TPT1, MTTP, CENPX, GCG, CIMIP2A, FIS1, CHD9, VASP, RNASEH2C, TXNRD1, NDUFB11, ASPA, IAH1, GADD45G, CD48, TOMM7, GUCA2A,
PRDX6, B2M, TBCA, FDPS, IFNGR2, GNAS, TEN1, CCL4L1, ITLN1, PLGRKT, COA3, SNF8, RBP4, HYPK, ELOB, RPL22, MS4A10, PARK7, DDRGK1, MRPS25, PDHA1, TFG, HNRNPCL1, CDK11B, RNPEP,
TRGV1, PGLS, BUD31, SS18L2, PIGP, UGT1A1, TMEM205, FERMT1, FKBP1A, MEP1B, NDUFA10, S100A1, MRPL58, TSPAN3, UQCRQ, AUP1, MRPL35, LGALS4, TBCB, UBE2J2, IGHG2, RHOA, CD74, SRSF1, CYB5B,
TMEM147, ARHGDIA, PSMA5, GPX2, GGT2P, PTPMT1, SCAND1, CCND2, GOLGA7, EMC8, PYCARD, ATRAID, ANXA2, MANF, SLC39A5, MISP, CLPS, UBXN1, AK2, GABARAPL2, TAX1BP1, YBX1, KRT20, MCEE, SEC31A,
IFI27L1, LGALS9B, NDUFA5, TRA, JUND, NFE2L2, GSTA3, MKRN1, ST3GAL4, PPP1R14D, NUDT14, PLP2, SPTLC2, GLRX3, EDF1, ENPEP, AP1G2, IGLC2, DDX39B, PSMB5, ALPG, PHYH, GNG5, PNISR, NDUFS6,
HPF1, HSPA1B, PHB2, CNIH4, RER1, RPL37AP8, TRAC, LAPTM5, RPL7, ANXA4, OCIAD2, MRPL14, MRPL55, PRKCSH, CALM2, S100A10, MRPL2, DDOST, LRRC59, RPS12, RPL36A, GPX4, PSMC6, CHCHD1, CCL4,
SNX3, HIGD1A, ELF3, OXCT1, COXFA4, IGLC6, RPL22L1, SELENOW, HSPD1, SDF2L1, TMED4, CLIC1, RPL37A, EEF1A1P5, MRPL21, HSP90AB3P, PLAC8, ARF1, NDUFB5, NDUFB10, ARF4, RAP1BL, COPZ1, NDUFS8, RPL37,
CRIP1, RPLP0P6, TOMM6, RPL18A, CEACAM5, PGLYRP1, RNF5, GPD1, CALML4, FUS, DNASE1, JUN, SNRPC, MRPL28, FBP2, MDH1, XBP1, DCAF11, EIF3G, ATP1A1, SUB1, ABCF1, MOCS2, DNAJC15, TSLIG3C,
PSME1, LUZP1, CNBP, CYBA, CTSA, HRAS, COX4I1, MTCH1, LGALS9C, EIF5AL1, GZMB, LITAF, TAC1, TMEM14B, MRPL22, IFI27, GGTLC3, ANAPC5, PDLIM1, NME1, NDUFV2, PFDN5, DBI, AKR1A1, TCF25,
TSN, CDKN1A, IGHM, GPS2, RBM39, EIF4H, TPM3, MYL12A, PFDN1, SELENOK, PREB, GCLM, P4HB, SSR2, UBE2L5, ACTB, FABP6, RAB1A, UGDH, SLC25A11, LAMTOR5, IGHG1, PARL, FDX1, HSPA9,
SUCLG1, TRGV4, PYY, TMEM258, ACADM, TSPAN13, ZFP36, MRPS33, DMBT1, CREB3L3, PTP4A1, KMT5A, UBE2D3, HSPE1, DCUN1D5, RSRC2, COX20, ACP5, COPB1, TMEM134, NCAPH2, DAP3, SNRPF, HNRNPM, PHF14,
CMBL, AK6, ATP6V0B, ATP1B1, HSP90B1, COX7B, PIN4, MFF, NSFL1C, PAPOLA, LAP3, UBL5, ATP6V1E1, PSMB7, DLD, DNAJB6, MRPS18A, TMEM256, CDC34, HNRNPA3, B4GALNT2, MAP1LC3B, TMA7B, SRSF5, IDH3A,
RPLP2, RBBP4, VTA1, UQCC3, IFNGR1, NDUFA8, HOPX, RPL26L1, RPL11, EIF3I, MRPL33, HNRNPCL4, HMGB2, MRPL12, CHGA, PISD, PLCB3, ETFB, MYDGF, TSC22D1, CYB5A, AKAP9, IFT20, GLUD2, LSM2,
MLX, PSG6, RPS20, NUCLEOLIN, WDR83OS, MRPS35, KRTCAP2, CD8A, PABPN1, EZR, RPL35A, PUF60, HIGD2A, PTPRCAP, EMG1, PRDX5, KGD4, EFHD2, CISD1, RBM25, MLEC, LSM6, NOP10, TMC4, UBC,
PABPC1, MRPL48, BLOC1S1, NDUFA3, ATF4, TRGV3, POLR2L, MPND, USE1, TXNDC17, PSMD14, SHISA5, ERP44, CTSH, MPC2, VTI1B, PTS, CISD3, RAB8A, SMIM20, MAL2, SRSF9, MED21, HNRNPA2B1, EWSR1,
SLC51A, COMTD1, RASSF7, TAPBP, PFKP, CD3D, RAB14, RBP7, RPL8, RPS2, BLOC1S2, RBM5, HNRNPC, POLR2J2, TIMCC, CEP85, SETSIP, NADK, APOE, GUCA2B, SNRNP27, ECH1, CEACAM7, IDH3G, HAX1,
NPM1, MORF4L1, TAF10, RPN2, SH3BGRL3, MRPL17, RBBP7, GLTP, MRPL36, CHMP2A, OLFM4, FKBP3, SLC7A9, PRPSAP1, NEURL3, ALDH1A1, EIF4E2, NDUFC2, YWHAE, HNRNPH1, ROMO1, STXBP2, DDT, MTX1, IGKV3-20,
LSM7, LSM5, SRGN, ZFAND5, CENPA, TSPAN15, AP2M1, SNRNP25, NET1, MRPL40, PTMS, XCL1, TMCO1, DHRS4, MPP1, UBE2M, MOGAT2, MRPS34, PSMD7, IL17RC, ANP32B, DHRS11, ARPC3, EMC6, MYL12B,
TIMM17A, STT3A, PSG9, CDX1, ZCRB1, BAG1, TUBA1C, MRPL42, MRPL51, MRPL54, COPA, DCTN6, IDH3B, TMSB10, PSMA2, TRGV2, UCKL1, ALDH1B1, SAFB, GHITM, HINT1, EPS8L2, CPE, DDC, ATP6V0C,
PLEKHJ1, RBP2, TRIM28, RAB2A, MBNL1, MCTS1, YIPF1, BIRC5, BPNT1, HSP90AB1, IGKV3-7, COX16, EXOSC3, CCNL2, RPL3, LYPLA2, ELOF1, PLIN3, SDHD, ZFAND6, RPL38, NDUFAB1, COX7A1, ACTN4, NKG7,
DNAJA1, IGKV3D-11, EIF4A3, CD3G, MTDH, MMADHC, GSTA5, SEC13, SIRT7, NEDD8, ALDH16A1, MRPS14, PCLAF, BOLA2B, RPS26, CLDN7, LY6D, GLUD1, TIMM13, SRI, CTSZ, FXYD5, TFF3, RPL31, DERA,
TRBC1, UCP2, UQCR10, SLC35B1, PRKCD, CSTB, PMM2, GSDMD, FCER1G, ETFA, ARG2, ERICH4, TMEM14DP, RPL6, HADHA, GNB1, MUC13, ALDOB, PCBD2, RPL13A, REXO2, PTTG1IP, EIF4A1, GSR, TUFM,
GSPT1, TMEM59, ZNHIT1, NOP53, PPP1CC, IGKV3-15, GTF2A2, KDELR1, SCT, HES6, HSP90B2P, RPL32, DPEP1, SH2D6, MYO15B, PEBP1, CCND3, CFL1, ANO9, CD79A, SLC26A6, KRT19, AP1S1, MYL6, BRK1,
HADH, TAGLN2, PDCL3, FGFR1OP2, XPNPEP1, APRT, MYO1A, DNAJB11, BNIP3L, ACADVL, RP9, ERH, TMPO, HSPA8, TALDO1, COPS5, VMP1, GIMAP7, PTTG3P, CAPZA2, KRCC1, SET, SCP2, RFK, PHF5A,
TRGV8, MKRN2OS, ADH5, GLMP, BOLA2, CD7, MED28, GIP, BRD2, SRSF2, TRAPPC2L, SYNGR2, EEF1G, PDCD5, CHURC1, ISCA2, UBE2K, CRB3, SERINC3, RN7SK, RPL19, TM4SF4, UQCRC2, PHGR1, RAF1,
TYMS, RNF103-CHMP3, GSTA1, LLPH, CHKB, IGSF9, POLR2J, RPS5, ACO2, GSTA2, IDH2, CDH1, ISCU, CHCHD3, ACTG1, LARS2, TMEM41A, RPSA, CCL25, ALYREF, PKM, NONO, TOMM40, EEF1D, SERHL,
CORO1A, PDCD6, HNRNPCL2, MAGOH, MAP2K2, POMP, GLOD5, TMED9, HACD1, IGKV3OR2-268, TAF1D, PTTG2, CDH17, PLEKHB2, CCDC107, MIEN1, CIB1, PSMD13, NAA10, CORO2A, S100A11, SERHL2, SLC25A3, HMGN2, DBNL,
PGD, PRELID3B, ACBD4, HNRNPK, TMEM14EP, EIF1, TUBA4A, MVP, MDH2, TM6SF2, RPS3, KRAS, MEA1, GAS5, CPT2, MAP4, SAT1, BCL2L15, RACK1, MORF4L2, DLST, MRPL52, CCT5, YWHAZ, SAMM50

Gene set: B2top2000genes
